# abnormal hematopoietic system morphology/development

Organism: Mus musculus (genes given as human orthologs)
Source: Harmonizome dataset MPO Gene-Phenotype Associations
Set type: phenotype
Association: gene-phenotype associations from phenotyping studies of knockout mice
Measurement: association by various assays depending on phenotype

any structural or developmental anomaly of the blood cells or the organs associated with the development and formation of blood cells (Mammalian Phenotype Ontology, MP_0002396)

Genes (2004):
ABCA1, ABCB1, ABCB6, ABCC10, ABCC2, ABCC4, ABCD1, ABCD2, ABCG1, ABCG2, ABCG5, ABHD12, ABHD5, ABL1, ABRAXAS2, ACE, ACKR3, ACKR4, ACP2, ACSL3, ACSL4, ACVR2A, ACVR2B, ACVRL1, ADA,
ADAM8, ADAMTS13, ADAMTS6, ADAR, ADCYAP1, ADD1, ADD2, ADGRB1, ADGRE1, ADGRE5, ADGRF5, ADH5, ADIPOQ, ADM, ADRB2, ADRM1, AFF1, AGER, AGL, AGO2, AGPAT2, AGR2, AGTR1, AHCYL1, AHNAK,
AHR, AHSP, AICDA, AIF1, AIM2, AIRE, AKAP12, AKAP13, AKAP9, AKR1A1, AKT1, ALAS2, ALDH1A2, ALG13, ALOX15, ALOX5, ALPL, AMER1, AMPD1, AMPD3, ANK1, ANKH, ANKRD11, ANO6, ANPEP,
ANXA7, AP1G1, AP2A2, AP2B1, AP3B1, AP3D1, AP4E1, APC, APCS, APEX2, APLF, APOE, APPL1, APRT, AQP2, AR, ARAF, ARCN1, ARF6, ARHGAP1, ARHGAP15, ARHGAP5, ARHGDIA, ARHGDIB, ARHGEF1,
ARHGEF4, ARHGEF5, ARHGEF6, ARID1A, ARID3A, ARID4A, ARID5A, ARID5B, ARL4D, ARNT, ARPC4, ARRB2, ARSA, ARSB, ARSG, ASB1, ASL, ASNS, ASPM, ASXL1, ATAD5, ATCAY, ATF2, ATF4, ATG16L2,
ATG5, ATM, ATMIN, ATP11C, ATP1A3, ATP2A2, ATP4A, ATP6V0A1, ATP6V0D2, ATP7B, ATP8A1, ATR, AVPR1A, AVPR2, AZGP1, AZI2, B2M, B3GNT2, B3GNT5, B3GNT6, B4GALT1, B9D1, BACH2, BAD, BAG1,
BAG3, BAG4, BAK1, BANK1, BATF, BATF3, BAX, BBC3, BBS5, BCL10, BCL11A, BCL11B, BCL2, BCL2L1, BCL2L11, BCL3, BCL6, BCL6B, BCLAF1, BCO2, BCR, BECN1, BGLAP, BHLHE40, BHLHE41,
BIN3, BIRC2, BIRC3, BIRC6, BLM, BLNK, BLOC1S4, BLOC1S5, BLOC1S6, BMAL1, BMF, BMP4, BNIP3L, BOK, BRAF, BRCA2, BRD1, BSCL2, BSND, BST1, BST2, BTK, BTLA, BTRC, BUB1,
BUB1B, C14orf119, C1GALT1, C1orf198, C1QBP, C3, C3AR1, C4A, C5AR1, CACNA1A, CACNA2D2, CACNB4, CACYBP, CADM1, CALCRL, CAMK4, CAMP, CAPN5, CAPNS1, CARD11, CARM1, CARMIL2, CARTPT, CASP3, CASP8,
CASR, CAV1, CBFA2T3, CBFB, CBL, CBLB, CBS, CBX2, CBX4, CBX6, CBX7, CBY1, CCBE1, CCDC171, CCDC39, CCDC86, CCL11, CCL13, CCL19, CCL25, CCL3L3, CCL5, CCL7, CCN3, CCNB2,
CCND3, CCNE1, CCR1, CCR10, CCR2, CCR3, CCR4, CCR5, CCR6, CCR7, CCR9, CD101, CD151, CD19, CD1D, CD200, CD207, CD22, CD226, CD247, CD27, CD274, CD276, CD28, CD2AP,
CD300A, CD300C, CD320, CD33, CD34, CD36, CD37, CD3D, CD3E, CD3G, CD4, CD40, CD40LG, CD44, CD47, CD48, CD5, CD59, CD5L, CD68, CD69, CD7, CD70, CD72, CD74,
CD79A, CD79B, CD80, CD81, CD83, CD84, CD86, CD8A, CD8B, CD9, CDC25A, CDH17, CDH5, CDK5RAP2, CDK6, CDKN1A, CDKN1B, CDKN1C, CDKN2A, CDKN2B, CDKN2C, CDS2, CDX1, CDX4, CEBPA,
CEBPB, CEBPE, CELSR1, CEP290, CERK, CERS6, CFC1, CFTR, CHD2, CHD7, CHI3L1, CHRD, CHRNA7, CHRNA9, CHRNB2, CHST1, CHST15, CHST3, CHSY1, CIAPIN1, CIDEB, CIITA, CIROZ, CISH, CITED2,
CLCA1, CLCN7, CLDN18, CLDN7, CLEC10A, CLEC1B, CLEC2D, CLEC4D, CLEC4E, CLEC4G, CLEC6A, CLIC1, CLK1, CLPP, CLSTN1, CMKLR1, CNN2, CNOT3, CNTF, COL10A1, COL4A1, COL4A2, COL4A3, COL4A5, COMMD3-BMI1,
COMT, COP1, CORO1A, CP, CPA3, CPAP, CPSF3, CR2, CREB3L1, CREBBP, CRH, CRIP3, CRKL, CRLF1, CRLF2, CRLF3, CRTAM, CRTC1, CSF1, CSF1R, CSF2, CSF2RB, CSF3, CSF3R, CTBS,
CTC1, CTCF, CTLA4, CTNNA2, CTNNB1, CTSA, CTSD, CTSE, CTSG, CTSK, CTSV, CUX1, CX3CL1, CX3CR1, CXCL10, CXCL12, CXCL13, CXCL14, CXCL16, CXCL6, CXCR2, CXCR4, CXCR5, CYBC1, CYCS,
CYLD, CYP11B2, CYP19A1, CYP1A1, CYP27B1, CYS1, CYTIP, DAB1, DAD1, DAP, DAP3, DAPP1, DAW1, DBN1, DBNL, DCBLD2, DCC, DCK, DCLRE1C, DCSTAMP, DDIT3, DDX27, DDX55, DEDD, DEF6,
DEGS1, DGKA, DGKZ, DHRS7B, DIAPH1, DIAPH3, DIDO1, DIP2B, DKC1, DKK2, DKK3, DLC1, DLG4, DLK1, DLL1, DMTF1, DMTN, DNAAF4, DNAH11, DNAH5, DNAI1, DNAJC15, DNAJC19, DNASE1, DNASE1L2,
DNASE2, DNMT3B, DNTT, DOCK2, DOCK7, DOCK8, DOK1, DOK3, DOT1L, DPH1, DPY19L3, DRC1, DRD2, DSG3, DST, DTNBP1, DTX1, DUSP1, DUSP10, DUSP4, DUSP6, DYRK3, DZANK1, E2F1, E2F2,
E2F4, EBAG9, EBF1, EBI3, EBP, ECE1, EDARADD, EDC4, EDN2, EDNRA, EEF1A2, EFEMP1, EGFR, EGLN1, EGR1, EHD1, EIF2AK1, EIF2AK2, EIF2B5, ELAVL1, ELF1, ELF4, ELK4, ELMO1, ELMOD1,
ELOVL4, ELP1, EN1, ENC1, ENG, ENTPD1, ENTPD5, ENTPD7, EOMES, EP300, EP400, EPAS1, EPB41, EPB42, EPG5, EPGN, EPHB6, EPM2A, EPO, EPOR, EPS15, EPX, ERAP1, ERCC1, ERCC2,
ERCC5, ERCC6, ERCC8, ERF, ERFE, ERG, ERN1, ERP44, ERRFI1, ESR1, ESR2, ESRRA, ESYT3, ETS1, ETV2, ETV6, EWSR1, EXO1, EXOC6, EYA1, F2RL1, F3, F9, FADS1, FADS2,
FAHD2B, FAM117B, FAM20C, FAM53B, FANCA, FANCC, FARP2, FARSA, FAS, FASLG, FASTK, FBLIM1, FBLN1, FBN1, FBXL3, FBXL5, FBXO11, FBXO4, FBXO7, FBXW7, FCAMR, FCER1A, FCER1G, FCER2, FCGR1A,
FCGR2A, FCGR2B, FCMR, FECH, FEN1, FERMT3, FES, FFAR2, FGF10, FGF2, FGF23, FGF7, FGFR2, FGFR3, FGFRL1, FGG, FHIT, FIG4, FLI1, FLNA, FLT1, FLT3, FLT3LG, FLVCR1, FN1,
FNIP1, FOS, FOSL1, FOSL2, FOXN1, FOXO3, FOXP1, FOXP2, FOXP3, FOXQ1, FPR2, FRZB, FSHR, FUS, FUT4, FUT7, FXR1, FYB1, FYN, FZD9, FZR1, G6PC2, G6PC3, G6PD, GAB2,
GABPA, GABPB2, GADD45A, GADD45B, GADD45G, GALC, GALNT1, GALR2, GAPDH, GAPT, GATA1, GATA2, GATA3, GBA1, GCK, GCLC, GCNT1, GCNT2, GCNT4, GDF1, GDF11, GDNF, GFI1, GFI1B, GFUS,
GGT1, GHR, GHRHR, GIMAP1-GIMAP5, GIMAP6, GIT2, GJA1, GJC1, GJC2, GJD4, GLB1, GLG1, GLMP, GLRA1, GNA11, GNAI2, GNAS, GNB1L, GNMT, GNPTAB, GNRH1, GON4L, GP1BA, GP1BB, GP6,
GP9, GPC2, GPC3, GPC4, GPER1, GPI, GPR107, GPR132, GPR15, GPR183, GPR55, GPR68, GPR83, GPRC5B, GPRC5C, GPSM3, GPX7, GRAP, GRAP2, GRB14, GRHL3, GRN, GSE1, GSN, GSTA3,
GSTK1, GSTZ1, GSX1, GTPBP2, GYPA, H2AX, HAMP, HAVCR1, HAVCR2, HAX1, HBA1, HBP1, HBZ, HCK, HCLS1, HCST, HDC, HELLS, HEPH, HFE, HGF, HHEX, HHIP, HIP1, HIRA,
HIVEP2, HIVEP3, HJV, HK1, HLA-A, HLA-DMA, HLA-DOA, HLA-DQA1, HLA-DQB1, HLA-G, HLX, HMGA1, HMGB3, HMGN5, HMOX1, HNRNPLL, HOXA1, HOXA3, HOXA5, HOXA9, HOXB4, HOXB6, HOXB8, HOXB9, HOXC4,
HP1BP3, HPRT1, HPS1, HPS3, HPS4, HPS5, HPSE, HR, HRG, HRH1, HSD17B11, HSD17B4, HSH2D, HSPG2, HTR3A, HTRA2, HUS1, HYAL2, HYDIN, IAPP, ICAM1, ICAM2, ICAM4, ICMT, ICOS,
ICOSLG, ID1, ID2, ID3, IDE, IDO1, IDUA, IER3, IFI44, IFITM1, IFNAR1, IFNAR2, IFNB1, IFNE, IFNG, IFNGR1, IFNGR2, IFT140, IFT20, IGF2, IGF2BP1, IGF2R, IGFBP2, IGHD, IGHG1,
IGHM, IGKC, IGLC1, IGLL1, IKBKG, IKZF1, IKZF3, IL10, IL10RB, IL11RA, IL12B, IL12RB2, IL13, IL13RA1, IL13RA2, IL15, IL15RA, IL17A, IL17C, IL17F, IL17RA, IL17RB, IL18, IL1R1, IL1RN,
IL2, IL20RA, IL20RB, IL21, IL21R, IL22, IL23A, IL23R, IL25, IL27, IL27RA, IL2RA, IL2RB, IL2RG, IL3, IL31RA, IL33, IL33R, IL34, IL36R, IL36RN, IL3RA, IL4, IL4R, IL5,
IL5RA, IL6, IL6ST, IL7, IL7R, IL9, IL9R, IMPDH1, IMPDH2, INCA1, ING1, ING2, INHA, INHBA, INPP4B, INPP5D, INS, INSR, INVS, IRAK3, IRAK4, IREB2, IRF1, IRF2, IRF4,
IRF8, IRS1, ITFG2, ITGA2B, ITGA4, ITGA6, ITGAD, ITGAE, ITGAL, ITGAM, ITGAX, ITGB1, ITGB2, ITGB3, ITGB5, ITGB6, ITGB7, ITK, ITPA, ITPKB, JAG2, JAK1, JAK2, JAK3, JAM2,
JAM3, JARID2, JCHAIN, JDP2, JMJD6, JUN, JUND, KAT6A, KAZN, KCNA5, KCNE2, KCNIP4, KCNJ1, KCNJ12, KCNJ9, KCNN4, KDELR1, KDM4C, KDM5A, KDM6A, KDM8, KDR, KEL, KERA, KIAA1549L,
KIFAP3, KISS1R, KIT, KITLG, KL, KLF1, KLF13, KLF15, KLF2, KLF3, KLF6, KLHDC2, KLHL6, KLRK1, KMT2A, KMT2E, KMT5B, KPNA1, KPTN, KRAS, KRT1, KRT8, KSR1, KXD1, L3MBTL2,
L3MBTL3, LAG3, LAIR1, LAMA2, LAMA4, LAMC3, LAMP2, LAPTM5, LAT, LAT2, LAX1, LBR, LCAT, LCK, LCN2, LCP2, LDB1, LDHA, LDLR, LECT2, LEFTY2, LEP, LEPR, LFNG, LGALS3,
LGALS9B, LGMN, LHCGR, LHX2, LIF, LIFR, LIG1, LIG4, LILRB3, LILRB4, LIMD1, LIMK2, LIPA, LITAF, LMNA, LMO2, LNX1, LOC102723475, LRFN2, LRMDA, LRP2, LRP5, LRRK1, LRRK2, LSP1,
LTA, LTB, LTB4R, LTBP4, LTBR, LTF, LUM, LY75, LY86, LY9, LY96, LYL1, LYN, LYST, LYZ, LZTR1, MAD2L1, MADCAM1, MAEA, MAFG, MALT1, MAML1, MAN2A1, MAN2B1, MANBA,
MAP2K4, MAP2K7, MAP3K1, MAP3K14, MAP3K2, MAP3K8, MAP4K1, MAP4K3, MAP4K5, MAPK10, MAPK14, MAPK3, MAPK8, MAPK9, MAPKAPK2, MAPRE3, MARCHF1, MARCHF7, MARCO, MARK2, MARVELD2, MATK, MAVS, MB, MBP,
MBTD1, MC2R, MC4R, MCF2L, MCL1, MCM2, MCM3, MCM4, MCM6, MCM7, MCM9, MCPH1, MDC1, MDK, MDM2, MDM4, MECOM, MED1, MED18, MED24, MED30, MEF2C, MEFV, MEGF8, MEIS1,
MERTK, METTL24, MFAP2, MFAP5, MFGE8, MFNG, MFSD8, MGAT1, MGAT2, MGAT4B, MIB1, MIER1, MIF, MINDY1, MIR122, MIR144, MIR150, MIR155, MIR181D, MIR210, MIR223, MIR451A, MITF, MKS1, MLLT3,
MMP12, MMP19, MMP2, MMP9, MOG, MORF4L1, MPG, MPI, MPIG6B, MPL, MPO, MPV17, MPZ, MPZL2, MPZL3, MR1, MRAS, MRC1, MRE11, MRPL54, MS4A1, MSH2, MSI2, MST1R, MSX2,
MTA2, MTARC2, MTHFD1, MTOR, MTRF1, MTSS1, MTTP, MTUS1, MUC2, MX1, MXD1, MXI1, MXRA7, MYB, MYBL1, MYC, MYCL, MYCN, MYD88, MYH9, MYL12A, MYO1C, MYO1E, MYO1G, MYO9B,
MYSM1, MYT1L, MZF1, NAGK, NAGLU, NAMPT, NBEAL2, NBN, NCAPH2, NCKAP1L, NCOA3, NCOA6, NCOR1, NCOR2, NCR1, NDFIP1, NDFIP2, NDST1, NDST2, NDST3, NDUFS3, NDUFS4, NEDD4, NEDD4L, NEDD9,
NEK1, NEU1, NF1, NFAT5, NFATC1, NFATC2, NFATC2IP, NFE2, NFE2L1, NFE2L2, NFIL3, NFKB1, NFKB2, NFKBIA, NFKBIB, NFKBID, NFKBIE, NFKBIZ, NGFR, NHEJ1, NHP2, NIPAL3, NIPSNAP1, NKX2-3, NKX2-5,
NKX3-2, NLK, NLRC3, NLRC5, NLRP10, NLRP12, NLRP3, NLRP6, NOD2, NODAL, NOS1, NOS2, NOTCH1, NOTCH2, NOTCH3, NPC1, NPC2, NPHP3, NPM1, NPPA, NPR2, NPR3, NPRL3, NPTN, NPY1R,
NPY2R, NQO1, NQO2, NR1D2, NR1H4, NR2C1, NR2C2, NR3C1, NR3C2, NRAS, NSUN2, NUP98, NXNL1, OCA2, ODAD2, ODAD3, OED, OGG1, OPRM1, ORAI1, OSCAR, OSMR, OSTM1, OTUB2, OTUD7B,
OTULIN, OXR1, OXSR1, P2RX5, P2RX7, PAG1, PAPPA2, PARL, PARP14, PARVB, PATZ1, PAWR, PAX1, PAX3, PAX5, PAX9, PBX1, PCGF2, PCGF3, PCLAF, PCMT1, PCNA, PCSK1, PCSK5, PDCD1,
PDCD10, PDCD1LG2, PDE6B, PDGFB, PDGFRB, PDK4, PDLIM1, PDLIM7, PDPK1, PECAM1, PEDS1, PELI1, PER2, PEX3, PEX7, PF4, PFDN1, PFKM, PGAP3, PGM3, PGR, PHC1, PHF20, PHTF2, PHYKPL,
PI16, PIAS4, PICALM, PIGR, PIK3AP1, PIK3C2A, PIK3CD, PIK3CG, PIK3R1, PIKFYVE, PILRA, PIM1, PIM2, PINX1, PIP, PIP5K1C, PITPNM1, PITRM1, PITX2, PITX3, PKD2, PKHD1, PKLR, PKN1, PKNOX1,
PLA2G10, PLA2G15, PLA2G2D, PLA2G3, PLA2G4A, PLA2G6, PLAC8, PLAT, PLAU, PLCD1, PLCG1, PLCG2, PLCL2, PLD1, PLEK, PLEKHG1, PLEKHM2, PLP1, PLSCR1, PLVAP, PLXND1, PMAIP1, PML, PMS2, PNP,
POFUT2, POLB, POLD1, POLE, POLG, POLL, POLM, POLQ, POMT1, POSTN, POU1F1, POU2AF1, POU2F1, POU2F2, PPARG, PPIA, PPM1D, PPP1R15A, PPP1R15B, PPP3CA, PPP3CB, PPP5C, PPT1, PPT2, PRDM1,
PRDM16, PRDX1, PRDX2, PREP, PREX1, PRF1, PRG2, PRKAA1, PRKAB1, PRKAG1, PRKCB, PRKCD, PRKCE, PRKCH, PRKCQ, PRKCZ, PRKDC, PRKG1, PRMT3, PRNP, PROCR, PROS1, PROX1, PRPH2, PRPSAP2,
PRSS16, PRSS50, PSAP, PSIP1, PSMB10, PSMB11, PSMB9, PSME3, PSPH, PSTPIP2, PTCH2, PTCRA, PTEN, PTF1A, PTGDR, PTGDR2, PTGDS, PTGER1, PTGER2, PTGER4, PTGS1, PTGS2, PTH, PTHLH, PTN,
PTP4A2, PTPN11, PTPN13, PTPN2, PTPN22, PTPN6, PTPN9, PTPRC, PTPRCAP, PTPRE, PTPRJ, PTRH2, PTTG1, PURA, PYCARD, QKI, RAB27A, RAB27B, RAB5C, RABGEF1, RABGGTA, RAC2, RAD50, RAD54L, RAF1,
RAG1, RAG2, RALB, RANBP10, RAP1A, RAPGEF2, RAPGEF6, RARRES2, RASA3, RASGRP1, RASGRP3, RASSF2, RASSF5, RB1, RBBP7, RBL1, RBP1, RC3H1, RCAN1, RCOR1, RECQL4, REG3G, REL, RELA, RELB,
REN, RETREG3, REV1, REV3L, RFTN1, RFX5, RGS1, RGS10, RGS13, RGS2, RGS3, RGS5, RHBDD3, RHBDF1, RHBDF2, RHO, RHOF, RHOG, RHOH, RIC1, RIF1, RIGI, RIOX2, RIPK1, RIPK2,
RIPPLY3, RNASE10, RNASEL, RNF10, RNF128, RNF168, RNF8, RORA, RORC, RPA1, RPL22, RPL27A, RPL38, RPRD1B, RPS7, RPSA, RRAS, RRAS2, RRM2B, RSAD1, RSAD2, RTBDN, RUNX1, RUNX2, RUNX3,
RUVBL2, RXFP2, RXRA, S100A9, S1PR1, S1PR2, S1PR4, S1PR5, SAC3D1, SACK1G, SAFB, SAMD9L, SAMSN1, SAP130, SAP30BP, SASH3, SATB1, SBNO2, SCARB1, SCARF1, SCARF2, SCG5, SCIMP, SCMH1, SCN2A,
SCTR, SCYL1, SECISBP2, SELE, SELENBP1, SELENOK, SELL, SELP, SELPLG, SEMA4A, SEMA4D, SEMA5B, SENP1, SEPTIN8, SERPINB1, SERPINB2, SERPINB9, SERPINC1, SERPINE1, SERPINI2, SETD1A, SETD5, SETDB1, SETMAR, SFN,
SFRP1, SFTPD, SGMS1, SGMS2, SGO1, SGPL1, SGSH, SH2B2, SH2B3, SH2D1A, SH2D2A, SH2D3C, SH3BP2, SHARPIN, SHCBP1, SHH, SIAE, SIGLEC1, SIGLEC10, SIGLEC15, SIGLEC8, SIM1, SIN3B, SIPA1, SIRPA,
SIRT1, SIRT2, SIRT6, SIRT7, SIT1, SIX1, SKAP1, SKAP2, SKIDA1, SKIL, SKP2, SLA, SLC11A2, SLC12A1, SLC14A1, SLC19A1, SLC19A2, SLC20A1, SLC22A6, SLC25A19, SLC25A21, SLC25A37, SLC25A4, SLC29A3, SLC2A10,
SLC35C1, SLC35D3, SLC37A4, SLC38A10, SLC39A3, SLC40A1, SLC46A2, SLC4A1, SLC4A2, SLC4A4, SLC52A3, SLC7A1, SLC7A11, SLC7A7, SLCO1A2, SLPI, SLX4, SMAD3, SMAD5, SMAD7, SMAP1, SMARCA4, SMARCAL1, SMC3, SMG1,
SMPD1, SMS, SMURF2, SNAI2, SNAP47, SNORD50A, SNORD50B, SNX27, SOAT1, SOCS1, SOCS3, SOD1, SOD2, SORBS1, SOS1, SOX11, SOX13, SOX17, SOX4, SP1, SP3, SP4, SPARC, SPEN, SPHK1,
SPHK2, SPI1, SPIB, SPIC, SPINK1, SPINK5, SPN, SPNS2, SPP1, SPPL2A, SPRED1, SPRED2, SPSB2, SPTA1, SPTB, SQSTM1, SRGN, SRPX, SRSF4, SSBP2, SSTR4, ST14, ST3GAL4, ST6GAL1, ST8SIA1,
STAG1, STARD13, STAT1, STAT2, STAT3, STAT4, STAT5A, STAT5B, STAT6, STEAP3, STEAP4, STIM1, STK11, STK16, STK17B, STK36, STK4, STUB1, STX11, SUCNR1, SUCO, SUMF1, SUZ12, SVIL, SWAP70,
SYK, SYMPK, SYT1, SYTL1, TAC4, TACC3, TAL1, TANK, TAP1, TAP2, TAPBP, TAPT1, TBATA, TBC1D10C, TBC1D2B, TBC1D32, TBC1D4, TBK1, TBX1, TBX21, TBXA2R, TBXT, TCEA1, TCEAL9, TCF12,
TCF21, TCF3, TCF4, TCF7, TCHP, TCIRG1, TDP2, TEK, TERC, TERT, TESPA1, TET1, TET2, TF, TFAP4, TFR2, TFRC, TG, TGFB1, TGFBI, TGFBR2, TGFBR3, TGM2, THBD, THBS1,
THBS2, THEMIS, THPO, THRA, THRB, TICAM1, TIGIT, TIMD4, TIMMDC1, TIMP1, TIMP2, TINF2, TIPARP, TIPE2, TIRAP, TK1, TLR2, TLR4, TLR5, TLR7, TLR8, TLR9, TLX1, TMC6, TMEM127,
TMEM14C, TMEM64, TMEM68, TMEM94, TMEM98, TMOD1, TMOD3, TMPO, TMPRSS6, TMUB1, TNF, TNFAIP3, TNFRSF10A, TNFRSF11A, TNFRSF11B, TNFRSF13B, TNFRSF13C, TNFRSF14, TNFRSF17, TNFRSF18, TNFRSF1A, TNFRSF1B, TNFRSF21, TNFRSF25, TNFRSF4,
TNFRSF8, TNFRSF9, TNFSF10, TNFSF11, TNFSF12, TNFSF13, TNFSF13B, TNFSF14, TNFSF15, TNFSF4, TNIP1, TNRC6A, TNS2, TNS3, TOB2, TOM1L2, TOMM5, TOP3B, TOX, TP53, TP53BP1, TPI1, TPMT, TPO, TPP2,
TPSAB1, TPX2, TRADD, TRAF1, TRAF2, TRAF3, TRAF3IP2, TRAF3IP3, TRAF5, TRAF6, TRAT1, TRBV14, TRDMT1, TREM1, TREML1, TREX1, TRIB1, TRIB2, TRIM21, TRIP10, TRPC2, TRPM2, TRPM4, TRPM7, TRPV5,
TSC2, TSC22D3, TSHR, TSLP, TSPAN2, TSPAN32, TSPAN33, TTC7A, TTLL1, TUBB1, TULP3, TUSC2, TWF1, TWIST2, TWSG1, TXNIP, TXNRD2, TYK2, TYROBP, UACA, UBC, UBE2B, UBE2I, UBE2N, ULK1,
UMOD, UNC13D, UNC93B1, UNG, URI1, UROS, USHBP1, USP1, USP18, USP21, USP24, USP25, USP3, USP38, USP42, VANGL2, VASP, VAV1, VAV2, VCAM1, VCF1, VCP, VDR, VEGFA, VHL,
VNN1, VPREB1, VPS13A, VTCN1, WAS, WDR1, WDR37, WDTC1, WHRN, WIPF1, WNT1, WNT4, WT1, WTAP, WWOX, XBP1, XCL1, XCR1, XK, XPA, XPNPEP1, XRCC4, XRCC5, XRCC6, XYLT1,
YBX1, YIPF1, ZAP70, ZBTB1, ZBTB16, ZBTB32, ZBTB46, ZBTB7A, ZBTB7B, ZC3H12A, ZC3H12D, ZC3HC1, ZDHHC13, ZEB1, ZFAT, ZFP36, ZFP36L1, ZFP36L2, ZFPM1, ZFX, ZIC3, ZMPSTE24, ZNF175, ZNF182, ZNF205,
ZNF318, ZNF335, ZNF385A, ZP1

Link: http://www.informatics.jax.org/searches/Phat.cgi?id=MP:0002396
